PFOCR Pathways 2023
Organism: Homo sapiens
Source: Enrichr
Each entry lists genes read from a pathway figure of a published paper.

PMC5822808 F1: LATS2, LATS1, TAFAZZIN, MST1, NF2, SAV1
PMC5823535 F1: OTULIN, TRADD, NLRP3, TNF, TRAF2, RIPK1
PMC4301092 F2: SMAD5, SMAD1, PRMT1, PTMS, SMAD6, MDM2
PMC5823630 F6: INSR, IRS1, IRS2, IGF1, PDK1, IGF1R
PMC5823660 F3: XBP1, CANX, BCL2, TRAF2, ATF6, CALR, ATF4
PMC5824027 F3: LATS2, LATS1, SRC, APC, TAFAZZIN, VGLL4
PMC5824384 F1: BRD4, TG, CDH1, CXCL2, TWIST1, BMI1
PMC5824531 F1: TBC1D1, TBC1D4, BAD, BCL2, PTEN, PDK1, IGF1R
PMC5824910 F1: TRIO, GNAQ, PTEN, MTOR, AMOT
PMC5825082 F7: IRF1, SOCS1, STAT1, STAT3, JAK1, JAK2
PMC5825871 F9: SHH, GPR161, FGF10, IHH, PTCH1, TBX5, GLI3, RUNX2
PMC7601265 F7: MAF, GPX1, CAT, KEAP1, SOD2
PMC5825896 F9: MIP, CD4, IRF3, ISG15, IRF7, CCR5, TLR3
PMC5826217 F1: GSK3B, IRS1, IRS2, IGF1, IGF1R
PMC5826318 F1: ABCA1, STAT3, CAV1, BCL2, ABCG1, PTEN
PMC5826840 F8: MYD88, NOTCH1, ROCK1, TRAF6, CASP3, PTEN, HES1, TLR4
PMC6073700 F2: SOCS3, SOCS1, SOCS2, STAT3, JAK2
PMC5827560 F1: ARC, EGR3, ERBB4, BDNF, NAB2, SRF, NFATC3, NRG1
PMC2637179 F2: CUL7, IRS1, IGF1, GRB2, MTOR
PMC5828008 F6: TJP2, CLDN11, GJB2, NF1, NOS1, NOS2
PMC6108862 F4: CTF1, STAT3, MYC, FOS, RAC1, LIFR, GATA4
PMC8038106 F2: BMPR2, SMAD5, SMAD4, SMAD1, PBK
PMC6591840 F5: ALDH1A1, CDH2, CDH1, MTOR, CS
PMC5829268 F2: ZAP70, JUN, FOS, GRB2, IL2, LAT
PMC5830407 F4: ABI3, ABI1, ABI2, AKT1, SOS2, SOS1
PMC5831768 F2: SHH, BOC, SMO, HHIP, GPC1
PMC5831770 F1: SHH, SMO, SUFU, PTCH1, GLI2, GLI3
PMC5831804 F1: ORM2, ORM1, ROM1, FAR1, SIM2, MID2, CDC42
PMC2597184 F2: RELA, CD40, LTBR, TNF, RELB
PMC5832419 F5: GPX1, GPX3, PC, PCX, GCLM, TKT
PMC5832583 F5a: FH, MDH2, IDH2, ACO2, FLNB, CS
PMC4137540 F2: C6, C9, XIAP, BCL2, BAX, BID, C3
PMC5833345 F7: DUSP6, SUZ12, EED, BCL6, PCGF1, PRC1, BCOR, EZH2
PMC5833418 F9: PCNA, SP1, CDK6, CDK4, CDK2, CDK1
PMC5833450 F6: CAV1, GAA, BAX, RAC1, NCF1, ATG5
PMC5833577 F3: RIPK3, TRADD, FADD, TNF, MLKL, RIPK1
PMC5833577 F4: RIPK3, TRADD, FADD, TNF, MLKL, RIPK1
PMC5833788 F7: TGFB1, SMAD3, SMAD2, TF, NIT1, SMAD4, TRF
PMC5833861 F2: CD86, APC, CD80, CD28, CTLA4
PMC5834400 F1: DIABLO, CFLAR, BCL2, BAX, FADD, BID
